Organism: Mus musculus
Source: Gene Ontology annotations
Aspect: biological process
Evidence codes: IDA direct assay; IEA electronic annotation; IGI genetic interaction; IMP mutant phenotype

Genes annotated directly (13):
- Ascl1 (achaete-scute family bHLH transcription factor 1): acts upstream of or within, IMP (occurs in spinal cord; results in acquisition of features of interneuron) PMID:16715081
- Gdf7 (growth differentiation factor 7): acts upstream of or within, IMP PMID:10693795
- Gsx1 (GS homeobox 1): acts upstream of or within, IGI with Gsx2 (occurs in spinal cord; results in acquisition of features of inhibitory interneuron) PMID:16715081 | involved in, IEA
- Gsx2 (GS homeobox 2): acts upstream of or within, IGI with Gsx1 (occurs in spinal cord; results in acquisition of features of inhibitory interneuron) PMID:16715081 | involved in, IEA
- Lhx1 (LIM homeobox protein 1): involved in, IGI with Lhx5 PMID:17166926; IEA
- Lhx3 (LIM homeobox protein 3): acts upstream of or within, IDA (results in acquisition of features of interneuron) PMID:19323994
- Lhx5 (LIM homeobox protein 5): involved in, IGI with Lhx1 PMID:17166926; IEA
- Lmo4 (LIM domain only 4): acts upstream of or within, IGI with Tal1 PMID:19323994
- Pax3 (paired box 3): acts upstream of or within, IGI with Pax7 (occurs in future spinal cord; results in acquisition of features of interneuron) PMID:9858722 | involved in, IEA
- Pax7 (paired box 7): acts upstream of or within, IGI with Pax3 PMID:9858722 | involved in, IEA
- Tal1 (T cell acute lymphocytic leukemia 1): acts upstream of or within, IGI with Lmo4 PMID:19323994
- Wnt1 (WNT family member 1): acts upstream of or within, IGI with Wnt3a PMID:11877374
- Wnt3a (WNT family member 3A): acts upstream of or within, IDA PMID:11877374; IGI with Wnt1 PMID:11877374

GO term: spinal cord association neuron differentiation
The process in which neuroepithelial cells in the neural tube acquire specialized structural and/or functional features of association neurons. Association neurons are cells located in the dorsal portion of the spinal cord that integrate sensory input. Differentiation includes the processes involved in commitment of a cell to a specific fate.
Identifier: GO:0021527
Synonyms: spinal cord dorsal interneuron differentiation
Parent terms: is a cell differentiation in spinal cord; is a central nervous system neuron differentiation; part of dorsal spinal cord development
